altered scatter factor/hepatocyte growth factor signaling pathway
Homo sapiens, Rat Genome Database Pathway Ontology annotations

A scatter factor/hepatocyte growth factor signaling pathway that deviates from what its normal course should be. Aberrant Hgf signaling via Met receptor has been implicated in numerous forms of cancer.

Identifier: PW:0000623
Parent terms: is a altered growth factor signaling pathway; is a scatter factor/hepatocyte growth factor signaling pathway
Evidence codes: TAS traceable author statement

Genes annotated directly (1):
- MET (MET proto-oncogene, receptor tyrosine kinase): TAS PMID:19506583; TAS PMID:20519133; TAS PMID:20951313; 1 more
